Organism: Homo sapiens
Source: Enrichr library PFOCR Pathways 2023
Set type: genes read from a pathway figure of a published paper
Resource: https://pfocr.wikipathways.org/

Genes (16):
APC, ATF2, CDH1, DLX5, ETS1, ID1, MSX2, RUNX2, SKI, SMAD2, SMAD3, SMURF2, TF, TFAP2A, TRAF6, TRF

Set: PMC4472151 F4
Study: PMC4472151
